Organism: Mus musculus
Source: Mouse Genome Informatics, Mammalian Phenotype annotations of single-gene genotypes

Genes whose perturbation gives this phenotype (1):
- Csf1 (colony stimulating factor 1 (macrophage)): Csf1<op>/Csf1<op> PMID:1262696

Phenotype: abnormal thyroid parafollicular cell morphology
any structural anomaly of the neuroepithelial secretory cells that occur singly or in small groups, close to the outer follicular borders but within the follicular basement membrane of the thyroid; these cells secrete calcitonin, 5-hydroxytryptamine and dopamine
Identifier: MP:0004698
Synonyms: abnormal C cell morphology; abnormal C cell of thyroid gland morphology; abnormal clear cell of thyroid gland morphology; abnormal parafollicular cell of thyroid gland morphology; abnormal thyroid clear cell morphology; abnormal thyroid parafollicular C-cell morphology
Parent terms: is a abnormal thyroid gland morphology
